Organism: Homo sapiens
Source: singleCellBase
Tissue: Synovium

Markers, PMID 32499639 (1):
PTPRC

Cell type: Leukocytes, Synovium
Papers: Notch signalling drives synovial fibroblast identity and arthritis pathology
